gastritis h pylori
Homo sapiens, DisGeNET, all sources

UMLS: C0744310
Class: Disease or Syndrome

Score below 0.1, mostly text-mined (6):
MGMT, NOS2, ODC1, UCN, MALT1, XRCC6P5
